microRNA set: peroxisome (GO:0005777)
Species: Mus musculus
Database: miEAA, GO Annotations indirect mature

microRNAs (149):
mmu-let-7b-5p, mmu-miR-105, mmu-miR-10a-5p, mmu-miR-10b-5p, mmu-miR-1187, mmu-miR-1192, mmu-miR-1195, mmu-miR-1197-3p, mmu-miR-1198-5p, mmu-miR-124-3p, mmu-miR-129-1-3p, mmu-miR-129-2-3p, mmu-miR-129-5p, mmu-miR-130a-3p, mmu-miR-130b-3p, mmu-miR-136-5p, mmu-miR-139-5p, mmu-miR-143-3p, mmu-miR-146a-5p, mmu-miR-149-5p, mmu-miR-150-5p, mmu-miR-155-5p, mmu-miR-15a-5p, mmu-miR-17-5p, mmu-miR-181a-5p,
mmu-miR-185-5p, mmu-miR-186-5p, mmu-miR-1896, mmu-miR-1906, mmu-miR-1912-3p, mmu-miR-1927, mmu-miR-1958, mmu-miR-1971, mmu-miR-1981-5p, mmu-miR-19b-3p, mmu-miR-1b-5p, mmu-miR-205-5p, mmu-miR-223-3p, mmu-miR-224-5p, mmu-miR-24-3p, mmu-miR-26a-5p, mmu-miR-290a-5p, mmu-miR-291a-3p, mmu-miR-292a-5p, mmu-miR-294-3p, mmu-miR-295-3p, mmu-miR-297a-5p, mmu-miR-298-5p, mmu-miR-299a-3p, mmu-miR-301a-3p,
mmu-miR-301b-3p, mmu-miR-302a-3p, mmu-miR-302b-3p, mmu-miR-302d-3p, mmu-miR-3059-5p, mmu-miR-3064-3p, mmu-miR-3064-5p, mmu-miR-3065-5p, mmu-miR-3072-3p, mmu-miR-3073a-5p, mmu-miR-3082-5p, mmu-miR-3085-3p, mmu-miR-3087-3p, mmu-miR-3089-5p, mmu-miR-3093-3p, mmu-miR-3097-3p, mmu-miR-30e-5p, mmu-miR-3101-5p, mmu-miR-3103-3p, mmu-miR-3105-5p, mmu-miR-3110-5p, mmu-miR-324-3p, mmu-miR-329-3p, mmu-miR-335-3p, mmu-miR-339-3p,
mmu-miR-339-5p, mmu-miR-340-5p, mmu-miR-342-3p, mmu-miR-344d-3p, mmu-miR-344e-3p, mmu-miR-345-3p, mmu-miR-3470b, mmu-miR-3471, mmu-miR-3473a, mmu-miR-3473c, mmu-miR-3473d, mmu-miR-34b-5p, mmu-miR-362-3p, mmu-miR-362-5p, mmu-miR-369-3p, mmu-miR-374c-5p, mmu-miR-376c-3p, mmu-miR-380-3p, mmu-miR-410-3p, mmu-miR-411-5p, mmu-miR-421-3p, mmu-miR-425-5p, mmu-miR-431-5p, mmu-miR-433-3p, mmu-miR-465a-5p,
mmu-miR-465b-5p, mmu-miR-465c-5p, mmu-miR-466a-5p, mmu-miR-466d-5p, mmu-miR-466e-5p, mmu-miR-466f-3p, mmu-miR-466g, mmu-miR-466h-3p, mmu-miR-466i-3p, mmu-miR-466i-5p, mmu-miR-466k, mmu-miR-466l-5p, mmu-miR-466n-5p, mmu-miR-466p-5p, mmu-miR-467f, mmu-miR-470-5p, mmu-miR-494-3p, mmu-miR-495-3p, mmu-miR-501-5p, mmu-miR-509-5p, mmu-miR-511-3p, mmu-miR-511-5p, mmu-miR-5125, mmu-miR-5127, mmu-miR-5135,
mmu-miR-541-5p, mmu-miR-582-3p, mmu-miR-665-3p, mmu-miR-666-3p, mmu-miR-669a-5p, mmu-miR-669e-5p, mmu-miR-669f-3p, mmu-miR-669f-5p, mmu-miR-669l-5p, mmu-miR-669p-5p, mmu-miR-674-5p, mmu-miR-692, mmu-miR-694, mmu-miR-706, mmu-miR-712-5p, mmu-miR-717, mmu-miR-721, mmu-miR-741-3p, mmu-miR-758-3p, mmu-miR-770-3p, mmu-miR-804, mmu-miR-877-5p, mmu-miR-882, mmu-miR-9-5p
